LINC02108
Homo sapiens, Enrichr library lncHUB lncRNA Co-Expression

Set type: genes whose expression correlates most with the named gene across public RNA-seq samples
Resource: https://amp.pharm.mssm.edu/lnchub/

Genes (100):
- LCOR (ligand dependent nuclear receptor corepressor)
- LRP5 (LDL receptor related protein 5)
- TAS2R38 (taste 2 receptor member 38)
- ZNF207 (zinc finger protein 207)
- SPDYE6 (speedy/RINGO cell cycle regulator family member E6)
- FBRSL1 (fibrosin like 1)
- TRERF1 (transcriptional regulating factor 1)
- STK26 (serine/threonine kinase 26)
- POMK (protein O-mannose kinase)
- ATXN2L (ataxin 2 like)
- DOT1L (DOT1 like histone lysine methyltransferase)
- SPDYE2B (speedy/RINGO cell cycle regulator family member E2B)
- SIPA1L3 (signal induced proliferation associated 1 like 3)
- ANAPC1 (anaphase promoting complex subunit 1)
- ELF4 (E74 like ETS transcription factor 4)
- MCU (mitochondrial calcium uniporter)
- MUC5AC (mucin 5AC, oligomeric mucus/gel-forming)
- RFLNA (refilin A)
- FUT4 (fucosyltransferase 4)
- SRCAP (Snf2 related CREBBP activator protein)
- GMIP (GEM interacting protein)
- APAF1 (apoptotic peptidase activating factor 1)
- ZBTB7A (zinc finger and BTB domain containing 7A)
- CLDN18 (claudin 18)
- SPACA4 (sperm acrosome associated 4)
- SPDYE2 (speedy/RINGO cell cycle regulator family member E2)
- SLC67A2 (solute carrier family 67 member 2)
- ZFPM1 (zinc finger protein, FOG family member 1)
- CYP2S1 (cytochrome P450 family 2 subfamily S member 1)
- GNL3L (G protein nucleolar 3 like)
- H3-4 (H3.4 histone, cluster member)
- RBM15 (RNA binding motif protein 15)
- NBEAL2 (neurobeachin like 2)
- LAD1 (ladinin 1)
- PRDM10 (PR/SET domain 10)
- PTBP1 (polypyrimidine tract binding protein 1)
- CMIP (c-Maf inducing protein)
- BAIAP2L1 (BAR/IMD domain containing adaptor protein 2 like 1)
- SACK1E (scaffolding CK1 anchoring protein E)
- DTX2 (deltex E3 ubiquitin ligase 2)
- PLCB3 (phospholipase C beta 3)
- CNGB3 (cyclic nucleotide gated channel subunit beta 3)
- ANKRD11 (ankyrin repeat domain 11)
- MKI67 (marker of proliferation Ki-67)
- KCNE3 (potassium voltage-gated channel subfamily E regulatory subunit 3)
- HCFC1 (host cell factor C1)
- IQGAP3 (IQ motif containing GTPase activating protein 3)
- KLF5 (KLF transcription factor 5)
- PIWIL4 (piwi like RNA-mediated gene silencing 4)
- GATA6 (GATA binding protein 6)
- INAVA (innate immunity activator)
- KIF20B (kinesin family member 20B)
- SACK1H (scaffolding CK1 anchoring protein H)
- MUC3A (mucin 3A, cell surface associated)
- FAM120A (family with sequence similarity 120 member A)
- GRK2 (G protein-coupled receptor kinase 2)
- BAZ1A (bromodomain adjacent to zinc finger domain 1A)
- CBY2 (chibby family member 2)
- DQX1 (DEAQ-box RNA dependent ATPase 1)
- TET3 (tet methylcytosine dioxygenase 3)
- POLQ (DNA polymerase theta)
- PPP6R1 (protein phosphatase 6 regulatory subunit 1)
- CREB3L1 (cAMP responsive element binding protein 3 like 1)
- MGAM2 (maltase-glucoamylase 2 (putative))
- TNFRSF21 (TNF receptor superfamily member 21)
- ABHD17C (abhydrolase domain containing 17C, depalmitoylase)
- PRRC2C (proline rich coiled-coil 2C)
- GJB7 (gap junction protein beta 7)
- LPCAT4 (lysophosphatidylcholine acyltransferase 4)
- CTSE (cathepsin E)
- ATAD5 (ATPase family AAA domain containing 5)
- E2F8 (E2F transcription factor 8)
- TMPRSS4 (transmembrane serine protease 4)
- DUSP18 (dual specificity phosphatase 18)
- ITGB4 (integrin subunit beta 4)
- MIS18BP1 (MIS18 binding protein 1)
- EFHD2 (EF-hand domain family member D2)
- FUT2 (fucosyltransferase 2 (H blood group))
- OR8K5 (olfactory receptor family 8 subfamily K member 5)
- DCLRE1C (DNA cross-link repair 1C)
- POU6F2 (POU class 6 homeobox 2)
- NUTM2G (NUT family member 2G)
- SRC (SRC proto-oncogene, non-receptor tyrosine kinase)
- TNRC18 (trinucleotide repeat containing 18)
- NRARP (NOTCH regulated ankyrin repeat protein)
- ZBED4 (zinc finger BED-type containing 4)
- KLF3 (KLF transcription factor 3)
- TOR4A (torsin family 4 member A)
- B3GNT3 (UDP-GlcNAc:betaGal beta-1,3-N-acetylglucosaminyltransferase 3)
- SP140L (SP140 like nuclear body protein)
- STIL (STIL centriolar assembly protein)
- CAPN15 (calpain 15)
- GALNT3 (polypeptide N-acetylgalactosaminyltransferase 3)
- SMURF1 (SMAD specific E3 ubiquitin protein ligase 1)
- GRIN2D (glutamate ionotropic receptor NMDA type subunit 2D)
- ONECUT2 (one cut homeobox 2)
- RREB1 (ras responsive element binding protein 1)
- KMT2D (lysine methyltransferase 2D)
- RBM14 (RNA binding motif protein 14)
- TMPPE (transmembrane protein with metallophosphoesterase domain)
